microRNA set: CUGUAUA
Species: Arabidopsis thaliana
Database: miEAA, miRBase Seed family mature

microRNAs (1):
ath-miR5025
